DMS-53
Homo sapiens, Harmonizome dataset GDSC Cell Line Gene Expression Profiles

Set type: cell line
Association: gene-cell line associations by differential expression of gene across cell lines
Measurement: gene expression by microarray

High expression (373):
TM2D1, OR7E47P, DYRK4, NDUFA9, MRTFB, HMGB3, PRMT8, DNAAF11, CGA, ZC3H7A, VPS54, MRPL48, GADD45G, SCN3A, FKBP9, BAZ2B, UNC50, ESRRG, HPN, WSB1, GORASP2, PATJ, AKAP3, IRAK4, EGFL7,
GAD1, HCG26, SST, ZNF710, PCSK1, VPS13C, TOX3, PAN2, FAM13A, WDR45B, CALCA, SPINK1, AGPAT2, RNF186, PROM1, SMAP1, MTX2, PARP11, GADD45A, ABCD3, GRP, MT3, FFAR2, NPTX1, NCKAP1,
PCDHA2, NDRG1, LOC157562, HSBP1, ASCL1, TRPM8, UGT2B4, DMPK, CCSER2, DNAI7, ATF2, FASTKD1, REV1, CLK1, CPT2, KLK12, RSF1, PDIA3, LIPT1, ADAMTS20, ATF3, NSF, COMP, HMGB3P1, GPR157,
LZTS3, RALGPS1, ATP6V0A4, AURKC, ING4, PSPH, HTR2C, SRSF11, TPCN1, ADAM2, TRIM68, HAPLN2, YTHDF3, TSPAN9, ATP6AP2, TNNI3K, USP33, KIAA0232, SPAG4, ZFC3H1, RNF11, TRIM52, CXCL13, VWA5A, SCAF11,
RAB4B, COQ10B, COX17, PKP4, CIAO1, HMGCL, CALR, SIRT4, AGT, PAH, KLRC3, KDM3A, SCGB2A1, NRL, RAB1A, IMPA2, NFASC, HSP90B1, ETNK1, AACS, KRAS, SPCS2, CAPRIN2, STX12, IQCH,
LRP5, MYO6, ANKRD46, GCA, PIGN, MAGED2, GCM1, WWP1, TFF3, CD302, LONP2, SNAP25, GCC2, PCDHA9, ACAD10, PPIB, CACNA1F, RNF103, PPM1B, KLRC4, BTG2, PLEKHB1, FBXO38, PCYOX1L, IDH2,
PLSCR2, ANKRA2, GOLGA7, MICU2, FKBP2, LIN7C, RNF4, CRISP2, RGS17, NDRG3, PRR4, CAMK2B, SP3, BTAF1, ZDHHC13, ANXA13, NR0B2, CA5A, GGCX, JUN, PIGG, TSPAN31, IFT140, SPAG8, SCN2A,
THAP12, IGFBP2, BTBD8, ZC3H11A, RAPGEF4, SMAD5, KIF3A, TPH1, OS9, PDC, FKSG49, LOC284244, RAB3B, INTS5, PGK1, CALY, RUNDC3A, DUSP8, NPC1L1, PCDHA3, ALOX12P2, PIK3C2A, RBMY2FP, CADM1, DNAJC12,
GOLT1B, ERO1B, MGAT4A, CRY1, CDADC1, SFTPB, TBC1D15, CANX, ADCYAP1, PCDHB8, GNS, OR51E2, ZNF571, SF3B1, RAPGEF5, PCP4, GAREM1, IER3IP1, CA10, ABCB1, PIGT, PENK, NSUN6, SRPK3, ST18,
FRK, PPME1, RB1CC1, MMP26, NPDC1, SLC13A3, DDX11, LGSN, CCDC102B, GALNT8, CCDC91, UBE2V2, ZNF652, ETNPPL, TAF7, GRIN2C, PROC, ATP2A3, DLL3, RAI2, CCS, TM6SF1, DIP, PITPNC1, MAGEB1,
TPTE, SOX14, ALDH8A1, HNRNPH2, ZMAT4, NARS1, COX7A2, SFXN1, PPP1R14D, STX1A, FCGBP, CREBZF, TMEM62, CCND2, FGL1, HSPA5, ZDHHC17, TAF9B, ABLIM2, SLC66A1, MYBPC1, ALPK3, SYP, ZMYM2, RIC8B,
FUT6, KCNA4, ECHDC2, NSG2, SACK1E, TWF1, B3GAT1, APLP1, NIF3L1, VEGFA, CLDN18, NRIP3, PPP2R5B, EIF5B, TMEM59, EGR4, IMPA1, ELF3, CNTN1, YIPF6, XCR1, NR0B1, PHF8, DYNC2I1, BAIAP3,
POMGNT1, CERK, CRTAC1, PPFIA4, VCPIP1, REPIN1, DPY19L1P1, CFHR4, MOB4, ATP2A2, FAAH, WFDC2, FRY, POLG, ZNF638, PTP4A3, SLC35F5, GRB14, TMF1, MYH7B, FAM234B, KYAT1, ZNF41, PCGF3, IKBKB,
SCAMP5, YIPF1, PTPRT, SYT17, LINC00339, SEC16A, EIF2AK3, SRPRA, FBXL4, SFRP5, TMEM41B, FOXA2, CBFA2T2, CHORDC1, TCERG1, TM2D3, CHRD, TUT4, PURA, HYOU1, KHDRBS2, NAV2, NR2F6, FNTA, SMAD7,
VAMP2, CYP1A1, MUC13, MORF4L2, DNASE1, TSG101, PGM5, NR2C1, DHX15, KLHL41, COL16A1, ARHGEF10L, SATL1, KAT6A, ZNF10, OR2F1, LEMD3, POU4F2, MPHOSPH9, SLC7A9, NEUROD1, SNRPA1, FGF9

Low expression (272):
CDCA4, UFD1, PES1, EXOSC7, TIMM10, RPS5, IFT27, EIF3D, LSM3, DALRD3, POLR2F, EIF3L, STOML2, MICALL1, RPL32, RPS10, RPS9, RAF1, RPL29, ARL6IP5, APEX1, UBA52, RPL10A, TAF1B, RIF1,
MRPL40, SNRPD3, RPL28, CLTA, IPO5, EIF5A2, MRPL44, GPN1, VPS33A, TMX2, MTHFD1, PARP2, ERCC2, ZNF589, LRRFIP2, SSRP1, CTNNA2, RPL14, SNRPC, CCR9, EIF2S1, AP2B1, PITPNB, LY6E, KIF18A,
UBXN8, PIGO, GTF2I, CLP1, SNF8, PSMC1, MAPK1, RPL19, NPFFR1, YWHAH, NEUROD6, DYNC1H1, INCENP, NR2F2, ACTR8, PSMA7, IMPDH2, EIF3G, HNRNPU, QARS, MTG1, SLC1A7, NAGPA, SUPT16H, CDT1,
RCL1, GAS7, CHD8, IMP4, RPL13A, THOC5, PUM3, RPL23A, AP2M1, PGLS, ZFAND3, METTL17, POLR3D, OR7A5, ZDHHC3, SPRR1B, HLCS, MYH9, RCC1, ART1, TM4SF5, TXN2, NCAPG2, TPM4, CRTAP,
UROS, PIK3R5, BTNL3, MYO19, KLF2, GATAD2A, SHQ1, FAS, GNAS, PSMA6, DYNC1LI1, HDDC2, CASP3, MAP4, RPS29, WDR3, MOCS3, BAP1, NDUFS3, CUL4A, PIGQ, RANGAP1, TMEM43, TWF2, ICAM4,
PHF14, IFRD2, GNAI2, MKRN2, PRMT1, PPM1G, NMT2, ERMAP, RANBP1, ARL8B, PRKCB, CSNK2B, PCID2, NAT10, H2BC6, RPL15, DCTN3, OSGEP, RAB8A, HMOX1, MNS1, CREB3, MCM6, IFT22, EEF1D,
PALB2, MELK, UGGT1, TMPRSS15, KMT2D, FOXJ2, ANP32B, GTF2F1, UQCRFS1, NPM3, RPP14, PPM1F, PCM1, ZNF747, SLC25A51, ZNF212, ZFR, CCDC82, LSG1, RPL36, H2AC6, CRKL, SBF1, DRG1, LGALS1,
HIRA, TACO1, BYSL, SNRPD2, FKBPL, TADA2A, STN1, BMP1, HDGF, BAZ1A, BCR, CKMT2, LIM2, PTRH2, ZNF428, BMP7, OTUD4, DNAJC17, RAE1, UBE2L3, SPP1, LIMK2, TRIP10, MYO1F, CD84,
RPS12, TUBA1C, UBAP2, ETFB, DNAJB1, SUMO3, FYCO1, SMARCAL1, ZNF473, CAPN7, RPS21, SLC5A6, PXMP2, MMP14, ANXA1, USP19, MED26, SSTR5, TATDN2, TUBB, STK38, STK24, ARPC2, NUCKS1, CEBPZ,
UTP11, SLC25A6, FSTL3, COL4A1, TPP2, CCDC47, CRYAA, FTSJ3, GRHPR, ARMC6, GCKR, FLNA, SRSF3, TMEM109, PLEKHJ1, GPR176, NUP155, TONSL, RPL35, RPS17, COX10, FBXL18, GSS, PAIP1, ST3GAL4,
H2BC12L, KCTD15, ATOSB, MPST, TRIM25, METTL9, CYP3A7, CCNB1IP1, CLEC11A, GINS3, GPX4, PISD, HAAO, DNAJC7, TFF2, ZNF16, EMC3, LSM2, FARS2, SLC25A1, CSDC2, RNF216
